microRNA set: SLC22A7
Species: Homo sapiens
Database: miEAA, miRTarBase mature

microRNAs (1):
hsa-miR-29a-3p
